# tail neuron(WBbt:0006759)

Organism: Caenorhabditis elegans
Source: WormEnrichr library Anatomic Associations WormBase 2018
Set type: genes associated with an anatomical structure

Genes (689):
glp-1, inx-10, npr-16, odr-4, arrd-4, zip-5, gpa-9, flp-7, ceh-13, mir-34, ins-11, ugt-50, pat-2, lig-4, syg-2, ncs-7, zag-1, nhr-80, nlp-13, gpa-6, cdk-4, gly-2, flp-2, ergi-2, pxf-1,
eel-1, zyg-8, tiam-1, skat-1, ZK652.8, cwc-15, ceh-63, frpr-4, pdfr-1, inx-19, snai-1, pdf-1, ins-28, glb-27, unc-69, gsa-1, exc-9, gpa-10, ptl-1, flp-10, clh-2, lgc-58, pdk-1, rig-1, nlp-9,
hlh-29, kqt-3, gab-1, asna-1, nlp-69, trxr-2, F37H8.5, mksr-2, mec-19, gcy-25, ifb-1, odr-8, glb-30, gid-8, cts-1, ins-4, lgg-1, mps-1, mig-2, exc-5, eat-4, mps-4, rfip-1, unc-63, ife-2,
mab-9, che-2, odr-2, mir-241, C27F2.7, ebax-1, miz-1, sma-1, rsbp-1, inx-5, unc-47, ins-6, glb-28, flp-22, trp-4, gpa-12, F37B4.10, gpa-1, srab-4, vab-1, nhr-64, unc-17, dyb-1, elp-1, osm-3,
ins-39, prdx-2, maph-9, nhr-46, rpm-1, arg-1, rgs-3, ast-1, ncr-1, rnf-113, myrf-1, gtr-1, nhr-56, rcan-1, ZK792.7, sng-1, figo-1, hlh-2, fmi-1, osm-10, daf-6, F47B10.3, sol-2, hpl-1, sta-1,
ceh-39, ins-15, nphp-1, nid-1, ocr-2, ptps-1, gpa-14, dhc-3, oig-2, srd-16, ace-4, ckk-1, tyra-2, oma-1, shw-3, pdf-2, pat-6, kvs-4, avr-14, ace-3, acr-8, dyf-2, dop-2, kal-1, nhr-22,
nca-2, ser-3, gbas-1, nhr-258, fut-1, K03A1.4, svh-5, srgp-1, lin-14, che-11, gld-1, gei-8, unc-1, ndk-1, glr-1, nab-1, mgl-1, glb-3, shc-1, mig-10, crim-1, lite-1, inx-11, ser-5, kel-8,
unc-7, Y55D5A.1, vms-1, cct-4, coq-8, pha-4, str-33, xbx-9, riok-1, mir-8196.1, pry-1, trak-1, gpa-15, glb-5, lin-17, F08D12.7, rgs-2, crml-1, F08G12.1, nekl-1, sax-7, gpa-8, cank-26, dcar-1, nipi-3,
lgc-57, cdh-3, rtfo-1, ntc-1, sra-39, glb-6, lin-41, egl-43, cca-1, dop-3, mec-7, chhy-1, rfl-1, tax-6, rig-6, mec-8, sgk-1, daf-1, npr-21, inx-18, flp-4, arl-6, nlp-11, pdl-1, gasr-8,
tol-1, sto-4, egl-44, ceh-58, sem-4, F56B6.6, lin-32, nurf-1, mab-5, unc-130, sea-1, pnc-1, ceh-14, coel-1, ift-81, srlf-3, glb-29, mec-15, deg-1, flp-11, snr-5, ppk-3, ceh-81, hlh-14, unc-62,
acr-23, mir-124, blos-1, egl-27, ntr-2, glb-32, osm-6, rab-6.1, djr-1.2, nlp-5, dmd-5, mab-7, wwp-1, gpa-3, glb-16, dop-6, mksr-1, pxn-2, dgtr-1, eol-1, mod-1, parg-2, glb-25, lgc-35, nhr-69,
ins-8, kgb-1, goa-1, acc-4, unc-108, glb-24, spas-1, lin-4, F13A2.4, unc-104, ins-26, glr-2, inx-7, lrk-1, lin-11, emre-1, pat-4, gcy-33, mks-3, bbs-8, rev-1, dop-5, ddx-23, egl-36, dkf-2,
nlp-14, vab-15, osm-12, npr-17, alg-1, nhr-237, mks-5, dmsr-1, ccch-1, zig-5, drr-2, mec-2, nud-1, amx-1, gcy-12, cbpl-1, acr-5, let-7, unc-32, smf-3, ari-1.1, mfb-1, srg-41, blmp-1, poml-1,
egl-6, acp-2, nlp-7, lnp-1, nhr-67, asic-1, R102.2, fos-1, mgl-2, dbl-1, clc-6, rbc-1, glb-18, glb-11, crh-2, glb-13, trpa-1, paqr-2, nhr-83, C05G5.1, gpa-2, M60.6, F55C12.4, unc-8, mps-3,
xbx-3, mfsd-6, bra-1, F09G2.2, sra-6, jun-1, che-7, npr-2, cfi-1, mir-84, otub-1, nhr-156, ins-1, elpc-1, tub-1, pgp-15, snf-11, dyf-3, glb-19, rab-37, mec-4, srh-18, unc-3, ags-3, efn-4,
fkh-9, snet-1, bbs-5, lep-2, ccr-4, che-13, inx-3, gpla-1, mab-23, unc-53, tsp-7, gcy-32, inx-17, F32D8.15, egl-2, ins-17, abts-1, xbx-5, ten-1, daf-3, osm-5, ncx-5, dop-4, feh-1, ins-5,
eor-1, ani-1, ptrn-1, K09A9.6, inx-13, bkip-1, unc-9, plr-1, snt-1, unc-77, wdr-5.1, crtc-1, mpz-1, dlk-1, xnp-1, K10B2.4, itr-1, lgc-46, nmr-1, C33A12.4, lin-36, glb-7, nck-1, daf-16, cnx-1,
ace-2, dkf-1, arr-1, inx-9, fkh-8, tmc-1, nlp-1, nlp-15, dop-1, ZK792.1, ser-7, spv-1, glb-12, C15C8.4, unc-86, ins-3, oxy-5, mtd-1, pos-1, acr-12, unc-46, nucb-1, ins-18, F23H11.4, inx-8,
ins-22, ida-1, mec-18, glb-33, ift-139, srab-20, prmt-1, dgn-1, fat-3, alg-2, ttx-7, F13B12.1, daf-5, egl-18, dnc-2, clec-38, dyn-1, cnb-1, mnm-2, baz-2, F10A3.4, daf-4, ncs-1, acr-15, mlp-1,
tax-2, kcc-1, gpa-16, alr-1, bbs-2, cah-1, pkc-2, unc-103, C35E7.4, tba-9, pkd-2, nhr-47, nphp-4, ifa-1, cam-1, exoc-7, sid-3, nlp-12, ife-4, zig-4, mec-1, srp-2, jbts-14, ztf-6, pat-12,
elt-3, cst-2, mir-80, lgc-12, ins-9, srab-12, seb-3, F10E7.9, mec-3, php-3, hasp-1, unc-36, kcc-2, fkh-7, gpa-13, sgcb-1, deg-3, sqr-1, unc-25, cul-5, cog-1, acc-1, set-4, lin-10, tor-2,
qui-1, unc-2, lys-8, uggt-1, mks-1, nhr-133, chdp-1, bcat-1, flp-15, nlp-8, lgc-55, C01G6.4, mec-6, gcy-17, acr-2, akt-1, vab-2, eat-20, tba-2, glb-10, glb-17, twk-16, arl-13, atx-3, txdc-9,
osm-9, glb-4, T27A8.2, ift-20, hmt-1, did-2, mdl-1, cor-1, kqt-1, egl-47, nphp-2, K07C11.10, C03A3.3, ppk-1, unc-13, sam-10, R07G3.8, abl-1, atg-13, yop-1, lgc-37, ceh-38, frpr-18, moe-3, xbx-1,
pkc-1, parg-1, scrm-3, sel-10, ceh-43, srb-6, pink-1, rhgf-2, klp-4, tba-1, aldo-1, cct-2, npr-1, flp-12, nob-1, ins-10, dyf-11, srh-74, mec-12, mec-10, fax-1, daf-28, pacs-1, ZC155.2, ins-32,
lad-2, cyd-1, nssp-84, rep-1, flp-3, bbs-1, ztf-18, add-1, degt-1, gcy-28, ins-7, dsh-1, nhr-17, glb-9, nra-1, osm-1, sop-3, dmd-6, cho-1, ceh-88, rhgf-1, cst-1, egl-13, akt-2, glb-22,
tbb-1, sod-1, dre-1, mec-17, plc-1, daf-41, ser-1, ncam-1, mab-21, W05H12.1, egl-5, acc-2, aha-1, unc-73, sel-8, ZK829.7, tdp-1, mapk-15, ceh-19, pole-3, npr-5, lim-6, apa-2, tbb-4, tbc-8,
nhr-40, unc-6, flp-20, egl-4, ddr-1, glb-1, prde-1, max-2, sax-2, cpx-1, npr-4, nssp-76, T10B11.6, dyf-5, dyf-13, attf-4, ntr-1, peli-1, mlc-3, ins-25, kin-29, csb-1, hmg-4, gpc-1, ser-2,
clhm-1, lnkn-1, toe-2, rskd-1, pax-3, dmd-9, fan-1, srr-10, aff-1, cah-2, ins-23, daf-25, mir-83, memo-1
